Organism: Homo sapiens
Source: miEAA, miRTarBase mature

microRNAs (4):
- hsa-miR-23b-3p
- hsa-miR-26a-5p
- hsa-miR-26b-5p
- hsa-miR-99b-3p

microRNA set: CA2
